Organism: Homo sapiens
Source: HGNC gene groups

Members (11):
FMO1, FMO10P, FMO11P, FMO2, FMO3, FMO4, FMO5, FMO6P, FMO7P, FMO8P, FMO9P

Gene group: Flavin containing monooxygenases (FMO)
References: PMID:15077013.
Identifier: HGNC group 1667
